Organism: Rattus norvegicus
Source: Gene Ontology annotations
Aspect: molecular function
Evidence codes: IEA electronic annotation; ISO sequence orthology

Genes annotated directly (1):
- Tacr3: enables, IEA; ISO

GO term: neuromedin K receptor activity
Combining with neuromedin K, the peptide Asp-Met-His-Asp-Phe-Phe-Val-Gly-Leu-Met to initiate a change in cell activity.
Identifier: GO:0016498
Synonyms: neurokinin B receptor activity
Parent terms: is a tachykinin receptor activity
